Organism: Homo sapiens
Source: Harmonizome dataset HMDB Metabolites of Enzymes
Set type: metabolite
Association: protein-metabolite associations by manual literature curation
Measurement: association by literature curation

Genes (34):
PLB1, PNPLA4, CPT1B, PNLIPRP1, APOA5, MTTP, LPL, P4HB, CPT1A, PNPLA3, MGLL, PNLIP, LIPC, CES1, APOA1, PNLIPRP2, APOA4, APOB, DGAT1, DGAT2, APOC3, APOE, CEL, MOGAT2, SLC27A1,
CPT2, LIPG, LIPA, CETP, MOGAT3, LIPF, CD36, MOGAT1, LIPE

Gene set: TG(18:0/22:6(4Z,7Z,10Z,13Z,16Z,19Z)/22:6(4Z,7Z,10Z,13Z,16Z,19Z))
Link: http://www.hmdb.ca/metabolites/HMDB45449
